inhibin-betaglycan-ActRII complex
Bos taurus, Gene Ontology annotations

A protein complex that consists of inhibin, type III transforming growth factor beta receptor (also known as betaglycan), and the type II activin receptor ActRII. The complex is thought to negatively regulate the activity of activin B.

Identifier: GO:0034673
Parent terms: is a plasma membrane protein complex
Aspect: cellular component
Evidence codes: IEA electronic annotation

Genes annotated directly (2):
- INHA (inhibin subunit alpha): part of, IEA
- TGFBR3 (transforming growth factor beta receptor 3): part of, IEA
